Gene list: internal cortical nucleus of inferior colliculus
Species: Mus musculus (genes given as human orthologs)
Database: Harmonizome dataset Allen Brain Atlas Adult Mouse Brain Tissue Gene Expression Profiles
Set type: tissue
Association: gene-tissue associations by differential expression of gene across tissues
Measurement: gene expression by in situ hybridization

High expression (501):
IFNA4, TXNDC8, SPATA22, PPIL4, NEUROD4, OR8I2, BFSP1, H2BC18, MED1, RNASE12, CASP4, EIF2B1, WRN, WNT5B, SCO1, GNAT1, EDNRA, YARS2, WBP2NL, ADAD1, PRKAG3, ATPSCKMT, PFKFB1, SPIC, SLCO2A1,
IL2RA, GUCY2F, BCLAF3, MMP27, DLG5, PPP1R35, LRRC19, RMP64, RAD9B, PDCD2L, NEK3, TNFSF15, SH3BP2, LRIG3, GPR15, CATSPERB, RIPOR3, SEMA3F, OR51D1, UGT3A1, PFAS, DHX35, CIP2A, SPMIP5, ZNF239,
RNF111, OR5I1, VSIG10L, NINL, VSIG1, CECR2, IDI1, NAT8, OR4B1, PRX, SEPTIN12, DMRTB1, NUP35, PTPN20, PRDX4, VEZF1, TBPL2, PIGN, ACYP1, TTN, RDM1, C19orf38, MUCL3, POU4F2, SPATA25,
PIP4P2, BMP2, CSF2RA, ACTBL2, TMEM45B, TCF7L1, CPA4, NECTIN4, MMP20, DIAPH3, APOH, SLC25A26, LY6G6D, C3AR1, EPHB1, PIGV, SYCP1, LTBP4, CARS1, MIEF2, NXT1, DPT, KIZ, UBAP1, SVOPL,
TRAPPC6A, SLC47A1, C12orf56, ACSF3, CD84, DHRS1, CORO6, C1orf185, SOX14, TBC1D22A, RHBDL2, SETD4, NID1, FAT4, CARD11, THAP7, CFAP184, GULP1, BPIFB6, NCDN, TUFM, C11orf86, KRT36, HNRNPM, PYGM,
RPS27L, SCRT2, HIGD1C, TFAP2C, DESI1, OR4K2, KRT79, CRLS1, HAUS6, ANKRD44, IL18R1, TNFSF4, NEU4, CDC25A, ERMAP, ZIC3, MRPL1, EYA2, TRAM1, FABP4, FAM180A, NR1D2, PHLDB2, EDEM3, MICB,
XRCC4, COL4A6, SLC25A45, SHB, JMY, PGAP6, RPP25, NAA30, PHTF1, MFNG, RNASE10, POP7, SETX, GXYLT1, RPE65, SPARCL1, XAF1, HJURP, CEP128, SLC16A9, CBLN2, PARP12, ALDH1A2, STAC2, TOGARAM1,
OR13D1, ZFHX4, TSPO2, GCNT2, KIF22, GFOD2, ADAM12, DUS2, NCEH1, SERPIND1, GKN2, KCNAB3, PLA2G2D, INTS3, CFP, PFN4, RALGAPA2, CDCA5, MRC2, SYNGR2, CDK2AP2, NUP42, KIRREL3, POLE, COMMD1,
LRRFIP1, PEX7, KIAA1614, PMS2, CCDC87, P3H2, CITED1, SOCS4, SENP8, AIRIM, SPATS1, ADAM30, RPP40, LRRC71, ZNF335, PTPRE, PREPL, AHNAK, RASGRP2, RNASE11, FDX1, PLAG1, LOXL4, TMEM64, TERF2IP,
ATP13A5, RTN4IP1, POLRMT, TNFRSF18, VAMP7, CLEC4M, EDN1, PARP14, NUDT5, RNF207, ZNF518B, PLK4, CNDP1, SLC35E1, MAD2L1, ANKRD16, UPK2, COL1A1, WNK4, LYG1, LYPD6B, KEL, SHROOM4, WDR54, RBM39,
CACNA1S, RGS9BP, HPSE, FRRS1, PCDHB5, CSN3, OR2B11, STAT5A, SLC6A20, ABRAXAS1, ENAM, IFITM5, TNFRSF11A, CKMT2, NRL, IL38, OR1L6, KCNQ4, ABCC1, ADAM17, SERPINB13, SHBG, LGALS4, SAMM50, TIMM8A,
ZDHHC3, SPG7, CASP2, ZNF627, S100A6, CSAD, PHAF1, THBS2, ENPEP, ANXA1, OR10S1, GPANK1, CCDC120, MEOX1, SUN3, ELP4, PARP10, ABCF2, FBXL9P, CENPU, GBGT1, TRMT13, PEDS1, RBM48, GPAA1,
OR7A17, ACSBG1, ASPNAT, SYMPK, EXD1, HK3, ZFP91, PEX5L, SRSF11, TAC1, SEMA7A, BRCC3, ACTRT3, MBD5, PABPC1L, NSMCE2, C6orf118, AIP, EFCAB9, ZFAT, CYP4F22, GALE, TSKS, MIPOL1, CYB561A3,
ACTL9, CKAP5, KIF4A, TRIM37, UPP1, TLE3, TDRD9, ASB13, OTUD6B, ZNF526, CD163, REC114, MECOM, PPA2, LY9, WDR45, CXCR5, PLEKHM2, STK33, MGP, NUDT14, LGALS3, SLC35D4, VEGFA, USP18,
USP25, SGK1, LITAF, SCRT1, KIRREL1, CST6, CCDC126, SOCS5, NR2E1, NID2, RLIG1, ZFP36, TMEM267, LYRM1, RGR, SLC38A11, CYTH4, PRRG4, PTRH1, SLC45A4, SLX4IP, FXYD5, MAP3K6, CAPS2, CAVIN1,
ARHGAP5, HUS1, TRNAU1AP, ANGPT4, EMILIN1, B4GALNT2, HAS3, SLFN12L, FIGNL1, OR6F1, TSPAN9, TLL1, VTI1A, UBE2I, FZD1, IL23A, IL33R, SCAF11, AMD1, MOCS3, NXNL2, SP6, ANPEP, KHNYN, SPAST,
SLC26A11, BCL2L15, KRT15, WDFY1, CST5, RENBP, SLC66A1, UPF3B, DRC5, PCGF3, ACAP1, CDK2, MMP10, CFAP36, CD14, SAMD11, COXFA4L2, MMP21, CPM, BRSK1, ADARB2, PLXDC1, ABCA1, ZSWIM4, TRAF3IP2,
CFAP119, SERPINH1, MECP2, CLEC6A, SGK2, SUGT1, KCNMB2, WDR44, BEND6, PRMT6, FCER2, GIN1, MYO1F, DRAM2, UFM1, HAGHL, CLIC4, CNOT6, OR1B1, HEPACAM, ITGB3BP, BRPF3, AOC2, RP1L1, ITGA9,
ARFGEF2, KCNH5, BST1, FBXW5, MARCHF4, TMEM240, MON1A, PRKD1, CFAP74, OLFML3, FOXD1, METTL13, PRG2, E2F1, AMOTL2, ERH, ZNF569, MRPL3, GAREM2, ABCB9, ADGRE5, BPGM, DNAJC8, RASL12, RHOH,
CST8, PTER, S100A14, NPAS3, CYB5R2, DPYS, IFRD2, INTS6L, MTMR7, IL36R, GGT7, HIF1A, CNTNAP1, HP, MYO6, AXDND1, RRN3, IL33, ORMDL2, LRRIQ3, MRRF, MYL2, RAB39A, VSIG8, VSIG4,
AP1S2

Low expression (481):
C10orf62, MCM4, KRT84, ACMSD, PTS, GSTM1, GAS2L1, CCDC134, TNFRSF8, BPIFB1, TMEM52, SLC25A31, FILIP1, TBX6, ANXA7, FOXD4, RMND5B, ZFP3, SLA2, ACRV1, MNX1, RIOX2, SLC10A1, GABPB2, RAB5C,
FABP3, GPRIN2, MALL, MPEG1, ADAMTS6, OR4M1, C6orf141, AK4, IL6, RPS12, BMP1, METTL18, FCF1, VIPR2, ARL6, SRBD1, SHMT1, LILRB3, KCTD21, TLR8, PON3, CETN3, NOS2, FGF3, KLF6,
SETDB2, ACTN4, KIF26A, CEACAM19, MACIR, FSD2, ZNHIT2, CMPK1, WEE2, SPATA13, FAM53A, NPY2R, ACSL4, CXCR4, WIF1, THNSL2, KDM4D, TRPM1, RGS1, DEFB116, TOR1A, TERF2, PDIK1L, MAPK1IP1L, SLC35D2,
REM1, RALGPS2, BRME1, NDUFA7, TAAR5, BACE2, COP1, VMA22, TWIST2, CLEC4D, MACO1, XKR5, NANS, CD5L, VPS11, POU2F3, CCDC117, CFD, OBSCN, GREB1L, GABRG1, DNAH9, PKD2L2, ZNF879, TEX36,
EPS8L1, CHIA, SMIM23, SYNC, PBX1, UBA1, KPRP, LMAN2L, BOC, CDA, HACD4, EHD2, MRPS23, WFIKKN1, TRPM6, RPP14, ADGRG4, ANAPC13, TEX46, HTR3A, HMGCLL1, E2F7, SFT2D2, CRIM1, GJD4,
PEAK1, LOC101929327, CLDN7, COL8A1, HAUS4, MORN5, LHFPL1, TRMT11, NANOG, PELI1, TVP23B, CXCL10, TMEM247, OR1S1, C22orf23, SLC5A7, PPIL1, POC1A, YBX1, REST, PCGF1, AZIN1, LRRC34, TTC38, NEURL1B,
SAT2, ZC2HC1B, ENTPD5, HSCB, RPS10, SNAPC2, PID1, ZNF608, ILKAP, ARPC1A, GSX2, SPCS2, CSN2, LRRC63, ZBTB21, KLHL15, RAB3B, EXOC7, RSPH3, FARS2, HOXA2, LRRC58, PALB2, XIRP2, NFIA,
IGSF1, TLX2, BCAT2, ALG9, OR13C8, FXYD1, TEAD4, MYCL, PTGER3, ATG14, DLGAP5, FOXG1, EOMES, AVL9, ALKBH8, RIDA, FABP5, XCL1, GTF2H2, PIGF, CENPN, AXIN2, BSX, YAP1, GTF3C5,
ARPC5, ROS1, AUNIP, SH2D7, ABHD12B, MORN3, CFAP68, P2RX2, AKR1B1, ELOF1, SERPINA3, B3GALT1, IZUMO1R, SUSD3, SEC24D, GHRL, KCNMB4, EML6, FHAD1, CASQ1, NDP, IFIT1, ERN1, ARHGDIA, SHPK,
LRRC14, ZNF474, TPP2, RFC1, PPM1J, DDX3Y, SSPOP, EIF4EBP3, XRRA1, PRLHR, BBS1, SALL3, ESR2, AVIL, ART5, GLTPD2, BIRC5, LYPD3, DNAJA4, MIER2, UFSP1, PNMA2, PGBDF, SHCBP1L, SLFNL1,
PTRH2, ADGRF1, MAOB, LRR1, HOXA4, MCTS1, TTC12, CNOT1, RNF121, ACSS3, SLC5A9, FBXO42, UTS2R, PLAAT5, ANKS3, AKNAD1, TRPM5, LCLAT1, TGFBR2, JMJD8, TRPC5, CFAP300, CADPS2, EMD, PNPLA2,
PARN, SLCO6A1, PARP16, HYPK, LRRC8D, CTDP1, C2CD5, FABP1, FADS1, OOEP, COL2A1, OR1I1, GPR62, CRADD, PRDM5, TRHDE, LSM3, SLC35D1, NUCB2, SPATA31G1, HDDC2, MGMT, AHSG, NTRK3, FANCG,
EBF1, RETREG1, UTP18, THEMIS, KRT17, DPPA4, EMCN, COQ8B, RIOK1, MRPL50, HSD17B10, AP3S2, SYNRG, AQP1, LMX1B, TRAM2, TOP3B, UBE2G2, TMEM258, DCAF10, IL20RB, PPP1R2, NECTIN3, C14orf180, PHOX2A,
TEFM, POC1B, FPGS, CASTOR1, UBA7, NUF2, GASK1A, EPCAM, CD28, NAGK, GCNT1, TMEM181, CDC42EP2, DRC10, IL18RAP, IL4, GSX1, CASP7, GPR179, BRIP1, KRT82, CEP68, THADA, CFAP251, ACADSB,
LRRC55, EFCAB11, GALC, SEMA6C, BBOX1, GATA5, EDEM1, SERP2, HEATR6, DNAJB7, INIP, MMS19, CYTH2, SLC35B3, NMB, PLAAT1, ITGA1, ATP11B, JPT1, CHMP6, FBXO36, ERP29, MATN1, EMILIN3, TMEM209,
ALS2, RABGAP1L, CIMIP2B, CNOT6L, PKD1L2, LENEP, RCOR2, HEBP2, LIN9, SARAF, MIA2, AVP, SULF1, CPN1, FOXN2, PPIH, MRPL57, GRM2, DNASE1, TOMM40, ADGRV1, LARP1, ISY1-RAB43, GPRIN3, SMG8,
HM13, MYO5B, S100A8, SNX10, ZCRB1, IQCE, NADSYN1, MTHFR, HMGXB3, MYRIP, NMT2, DNAAF6, CD44, DENND10, VPS54, PPP1R7, PATL2, CCDC178, SSH2, CEP70, MR1, KIF18A, SLC39A2, TAS2R38, INSL5,
KAT7, COX4I2, CDC42BPG, CCDC116, METTL23, GRHL1, TGM5, ZDHHC22, NSDHL, HARS2, CEP112, SYT4, TOR4A, PRPSAP1, BRD3, IFT54, MRPL30, ARL13A, NDUFAF1, BRS3, TBC1D10C, AP1G1, IL6R, BLOC1S1, CFAP58,
CASS4, PGPEP1L, GPR4, DLGAP3, IGBP1, WDR46, TARM1, FUT4, TOGARAM2, EIF2S1, WDR74, LSP1, HAS1, ORMDL3, OR4C45, RXFP1, PCSK4, PGLYRP3, AHCY, CDCA2, UFL1, DMRTA1, CAMK1G, CPSF4, RIN3,
ACVR1C, TGS1, BCORL1, PLET1, BARX2, PHF21B
